TC71
Homo sapiens, Enrichr library DepMap WG CRISPR Screens Sanger CellLines 2019

Set type: genes whose CRISPR knockout reduces the fitness of a cancer cell line
Resource: https://depmap.org/

Genes (725):
AAR2 AARS2 AASDHPPT ACACA ACIN1 ACLY ACO2 ACTR1A ACTR3 ACTR8 ADAT2 ADAT3 ADH5 AIFM1 AIRIM AK4 AKAP9 ALG13 ALG5 AMY1B ANAPC15 ANKRD49 ANLN AP1S2 AP3S1
ARF6 ARFRP1 ARL1 ARMC5 ARPC2 ARPC3 ASCC3 ASH2L ASPM ATAD2 ATL2 ATP13A1 ATP2C1 ATP5F1B ATP5F1C ATP5MGL ATP5PB ATP5PD ATP5PF ATP5PO BAK1 BAP1 BARD1 BCL10 BCS1L
BLTP2 BMPR1A BPTF BRCA1 BRD1 BRD2 BRD7 BRD8 BRI3 BTAF1 BTBD9 BTF3 C12orf75 C19orf53 C1D C9orf78 CAND1 CCAR1 CCDC12 CCDC144A CCDC86 CCNB1 CCNL1 CD3D CDAN1
CDIN1 CDIPT CDK12 CDK2 CDK4 CENATAC CENPF CEP152 CEP192 CEP295 CEP44 CEP55 CEP63 CEP97 CEPT1 CFAP20 CFC1 CFL1 CHCHD3 CHD4 CHMP5 CHORDC1 CIT CKS2 CLASRP
CMC1 CNOT2 CNOT9 CNTNAP3B COA5 COG1 COG2 COG3 COG4 COG7 COG8 COMMD2 COMMD3 COMMD4 COMMD5 COQ2 COQ3 COQ4 COX10 COX4I1 COX5A COX6B1 COX7C COXFA4 CPD
CPSF4 CRIPTO CRLS1 CSTF1 CTDNEP1 CTU1 CTU2 CUL1 CWC25 CWF19L2 CYCS DCLRE1B DCP2 DCTN4 DCUN1D1 DDA1 DDI2 DDX1 DDX11 DDX55 DEFB103B DHPS DHX30 DHX33 DIP2B
DIPK1A DIS3 DMAC1 DMXL2 DNAAF10 DNAJA1 DNAJB11 DNAJB6 DNAJC11 DNAJC9 DNM1L DNMT1 DOHH DPAGT1 DPF2 DPH6 DPY30 DRD5 DROSHA DYNLL1 E4F1 EAPP EEF1G EHMT2 EIF1AY
EIF3H EIF3K EIF3L EIF4B EIF4E2 EIF4G1 EIF4G2 EIF4H ELOF1 ELP2 ELP5 ENO1 ERCC6-PGBD3 ESCO2 ETFRF1 ETV6 EXOC1 EXOC2 EXOC5 FAM156A FAM168A FARS2 FDPS FDXR FECH
FEM1B FEN1 FKBPL FLI1 FNBP4 FNTB FTSJ3 FURIN FXN GABPB1 GAPDH GAR1 GCOM1 GEMIN2 GET1 GET3 GET4 GFER GFM1 GLRX3 GLRX5 GNB1L GOLT1B GPATCH1 GPHRA
GPHRB GPX4 GTF2H3 GTF3C3 GTF3C4 GTF3C5 GZMA H2AC12 H2AC20 H2AZ1 H2BC5 H3C15 HCCS HEATR6 HEMK2 HIGD2A HMGB1 HMGB3 HNRNPCL1 HNRNPM HNRNPR HOXD13 HSBP1 HSCB HSP90B1
HSPD1 HUS1 HUWE1 HYOU1 IDH3A IDI1 IGF1R IGSF3 ING3 INTS12 INTS5 IPO7 IPO9 IRS2 ISCA1 ISCA2 JMJD6 KANSL1 KAT2A KAT7 KBTBD2 KDM2A KDM8 KIF14 KIF20A
KIFC1 KMT2A KRT8 KRT86 KRTAP19-6 KRTAP4-7 KRTAP4-8 KRTAP5-8 KTI12 LAGE3 LARS2 LCE3D LCE5A LCMT1 LENG8 LGALS9 LGALS9C LGSN LIG1 LIMS4 LLPH LPAR1 LRPPRC LSM10 LSM12
LTF MANF MAPKAP1 MARCHF5 MARS2 MAU2 MBTPS1 MBTPS2 MCL1 MCMBP MCPH1 MED1 MED12 MED26 MED8 METAP1 METAP2 METTL1 METTL15 METTL3 MICOS10 MIOS MLST8 MMS19 MNAT1
MNT MOCS3 MPHOSPH8 MPP3 MPRIP MRE11 MRGBP MRPL10 MRPL11 MRPL14 MRPL16 MRPL17 MRPL18 MRPL20 MRPL21 MRPL22 MRPL23 MRPL24 MRPL27 MRPL28 MRPL32 MRPL37 MRPL38 MRPL39 MRPL4
MRPL41 MRPL42 MRPL43 MRPL44 MRPL45 MRPL46 MRPL47 MRPL48 MRPL51 MRPL53 MRPL54 MRPL57 MRPL58 MRPS11 MRPS16 MRPS17 MRPS18A MRPS18C MRPS22 MRPS24 MRPS25 MRPS26 MRPS27 MRPS28 MRPS33
MRPS34 MRPS35 MRPS5 MRPS9 MST1 MT1B MT1H MTFMT MTG2 MTIF2 MTPAP MVD MYH9 MYSM1 NAA25 NAA30 NAA35 NAA38 NACA NAE1 NARS2 NBAS NBPF4 NCSTN NDC1
NDE1 NDOR1 NDUFA11 NDUFA13 NDUFA2 NDUFA8 NDUFA9 NDUFAB1 NDUFB1 NDUFB7 NDUFS2 NDUFS5 NDUFS8 NDUFV1 NELFA NELFE NFE2L3 NFRKB NHLRC2 NIPBL NMT1 NOC4L NOP2 NOP53 NOP9
NRAS NRDC NSMCE1 NSMCE3 NSMCE4A NUDCD3 NUMA1 NUP35 NUP58 NXF1 OIP5 OLA1 OLR1 ORC3 ORC5 OSTC OTUD6B OXA1L PA2G4 PAICS PAPOLA PARL PARS2 PAXBP1 PCM1
PDCD5 PDCD6IP PDCL PDSS1 PELO PFDN1 PFDN5 PFN1 PGAM1 PGBD3 PGK1 PGS1 PIK3CA PIK3R4 PLA2G10 PNKP POLG POLR1D POLR1E POLR2M POLRMT POT1 POTEG POU2F1 POU5F1
PPA2 PPIE PPIH PPIL1 PPP1CA PPP1R14B PPP1R15B PPP2CA PPP2R2A PRAMEF22 PREX1 PRKRIP1 PRPF39 PSTK PTBP1 PTMA PTPA PTPMT1 PTRH2 PYURF RAB1A RAB1B RAB28 RAB6A RAB7A
RAD51D RAD9A RANBP1 RANBP2 RAP1B RARS2 RBM12 RDM1 RER1 REST RGP1 RIC1 RICTOR RLIM RMI1 RNASEK RNF103-CHMP3 RNF168 RNF19A RNF4 RPL26L1 RPL36AL RPN1 RPN2 RPRD1B
RPRD2 RPS19BP1 RPS6KB1 RPUSD4 RRAGA RSPH9 RTCB RTEL1 RTRAF RTTN SARNP SASS6 SCGB1C1 SCYL1 SEC61B SEC62 SEC63 SEPHS2 SEPSECS SERBP1 SERP1 SFSWAP SHOC2 SHQ1 SINHCAF
SKA3 SKP2 SLC10A7 SLC25A26 SLC25A33 SLC33A1 SLC38A2 SLC39A10 SLIRP SLX4 SMG7 SMS SNRPC SOD2 SPAG5 SPIC SPTLC1 SRF SRP72 SRPRB SRSF6 SSBP1 SSX3 STT3A STUB1
STX5 SUCLA2 SUGT1 SUMO2 SUPT4H1 SURF6 SUZ12 SYNCRIP TADA2A TAF13 TAF1D TAF2 TAF8 TAGLN2 TAMM41 TARS2 TAS2R10 TBCC TCERG1 TDP2 TEDC1 TEFM TEKT4 TELO2 TFAM
TFB2M TFDP1 THAP11 THAP12 THAP3 THG1L THOC6 TIMCC TIMM22 TIMM23 TIMM29 TIMM50 TIMMDC1 TLK2 TM9SF3 TMEM242 TMEM258 TMEM41B TMT1A TOE1 TOMM20 TOMM6 TOMM70 TPI1 TPRKB
TRA2B TRAIP TRAPPC13 TRAPPC2L TRIM37 TRIM49 TRIM8 TRMT11 TRMT6 TRMT61A TRUB2 TSEN2 TSFM TSHB TTC4 TUBD1 TUBE1 TUBG2 TUFM TVP23C-CDRT4 TWNK TXNRD1 TYMS TYRO3 UBA6
UBC UBE2G2 UBE2K UBE2N UBE2S UBE4B UCHL5 UFC1 UGCG UGT2A3 UNC50 UPK3BL1 UQCR10 UQCRC2 UQCRQ URM1 UROD UROS USP14 USP30 USP36 USP8 UTP23 VBP1 VDAC2
VEZT VMA12 VPS29 VPS35 VPS53 VPS54 VPS72 VTI1B WBP1 WDR24 WDR44 WDR48 WDR55 WDR59 WDR73 WDR74 WDR83 WRAP53 WSB2 XAGE3 XPOT XPR1 XRCC2 XRCC3 XRN1
YARS2 YEATS4 YIPF3 YME1L1 YTHDF2 YWHAE YWHAZ YY1 ZBTB2 ZBTB7A ZC3H10 ZC3H18 ZEB2 ZFC3H1 ZMAT2 ZNF141 ZNF143 ZNF285 ZNF431 ZNF574 ZNF622 ZNF658 ZNF705G ZRANB2 ZRSR2
